Organism: Homo sapiens
Source: PathWhiz, Enrichment Map gene sets

Genes (28):
- ACAT1 (acetyl-CoA acetyltransferase 1)
- ACADS (acyl-CoA dehydrogenase short chain)
- DBT (dihydrolipoamide branched chain transacylase E2)
- BCAT1 (branched chain amino acid transaminase 1)
- ECHS1 (enoyl-CoA hydratase, short chain 1)
- HMGCS2 (3-hydroxy-3-methylglutaryl-CoA synthase 2)
- HIBCH (3-hydroxyisobutyryl-CoA hydrolase)
- HIBADH (3-hydroxyisobutyrate dehydrogenase)
- BCKDHB (branched chain keto acid dehydrogenase E1 subunit beta)
- PCCA (propionyl-CoA carboxylase subunit alpha)
- HMGCL (3-hydroxy-3-methylglutaryl-CoA lyase)
- AUH (AU RNA binding methylglutaconyl-CoA hydratase)
- DLD (dihydrolipoamide dehydrogenase)
- ACADM (acyl-CoA dehydrogenase medium chain)
- ACAA2 (acetyl-CoA acyltransferase 2)
- ALDH6A1 (aldehyde dehydrogenase 6 family member A1)
- ALDH2 (aldehyde dehydrogenase 2 family member)
- HSD17B10 (hydroxysteroid 17-beta dehydrogenase 10)
- ABAT (4-aminobutyrate aminotransferase)
- AOX1 (aldehyde oxidase 1)
- OXCT1 (3-oxoacid CoA-transferase 1)
- MCCC1 (methylcrotonyl-CoA carboxylase subunit 1)
- ACAD8 (acyl-CoA dehydrogenase family member 8)
- PCCB (propionyl-CoA carboxylase subunit beta)
- ACADSB (acyl-CoA dehydrogenase short/branched chain)
- BCKDHA (branched chain keto acid dehydrogenase E1 subunit alpha)
- IVD (isovaleryl-CoA dehydrogenase)
- MCCC2 (methylcrotonyl-CoA carboxylase subunit 2)

Pathway: Valine, Leucine, and Isoleucine Degradation
Identifier: PW000051
